GO term: deltoid tuberosity development
Species: Sus scrofa
Database: Gene Ontology annotations
Description: The process whose specific outcome is the progression of the deltoid tuberosity over time, from its formation to the mature structure. The deltoid tuberosity is the region on the shaft of the humerus to which the deltoid muscle attaches. The deltoid tuberosity develops through endochondral ossification in a two-phase process; an initiating tendon-dependent phase, and a muscle-dependent growth phase.
Identifier: GO:0035993
Parent terms: is a animal gross anatomical part developmental process; part of limb development; part of bone development
Aspect: biological process
Evidence codes: IEA electronic annotation

Genes annotated directly (1):
- PITX2 (paired like homeodomain 2): involved in, IEA
